photosensitivity
Mus musculus (genes given as human orthologs), Harmonizome dataset MPO Gene-Phenotype Associations

An increased sensitivity of the skin to light. Photosensitivity may result in a rash upon exposure to the sun (which is known as photodermatosis). Photosensitivity can be diagnosed by phototests in which light is shone on small areas of skin. (Human Phenotype Ontology, HP_0000992)

Link: http://www.informatics.jax.org/searches/Phat.cgi?id=MP:0001999
Set type: phenotype
Association: gene-phenotype associations from phenotyping studies of knockout mice
Measurement: association by various assays depending on phenotype

Genes (7):
RHO ERCC8 CRB1 OPN4 XPC GNGT1 ERCC6
